Gene set: abnormal auditory evoked potentials
Species: Homo sapiens
Database: Harmonizome dataset HPO Gene-Disease Associations
Description: An abnormality of the auditory evoked potentials, which are used to trace the signal generated by a sound, from the cochlear nerve, through the lateral lemniscus, to the medial geniculate nucleus, and to the cortex. (Human Phenotype Ontology, HP_0006958)
Link: http://compbio.charite.de/hpoweb/showterm?id=HP:0006958
Set type: phenotype
Association: gene-phenotype associations by mapping disease genes to disease phenotypes
Measurement: association by data aggregation

Genes (11):
DIAPH3 EDNRB ERCC6 ERCC8 MTMR2 MYH3 NDRG1 OPA1 OTOF SH3TC2 SOX10
